exudative vitreoretinopathy 6
Homo sapiens, Alliance of Genome Resources disease annotations

An exudative vitreoretinopathy that has material basis in heterozygous mutation in the ZNF408 gene on chromosome 11p11.2.

Identifier: DOID:0111410
Synonyms: EVR6
Parent terms: is a exudative vitreoretinopathy; is a autosomal dominant disease
Evidence codes: IAGP association of genotype and phenotype

Associated genes (1):
- ZNF408 (zinc finger protein 408): implicated, IAGP
